# rhabdomere membrane

Organism: Drosophila melanogaster
Source: Gene Ontology annotations
Aspect: cellular component
Evidence codes: IDA direct assay; IEA electronic annotation

The portion of the plasma membrane surrounding the rhabdomere.

Genes annotated directly (3):
- inaF-B (inaF-B): located in, IDA PMID:17968007
- ninaC (neither inactivation nor afterpotential C): located in, IDA PMID:25822849; IEA
- rtp (retinophilin): located in, IDA PMID:25822849; IEA

Genes annotated directly: located in, IEA (7):
- trpl (transient receptor potential-like)
- crb (crumbs)
- Calx (Na/Ca-exchange protein)
- Rh5 (Rhodopsin 5)
- trp (transient receptor potential)
- Trpgamma (Transient receptor potential cation channel gamma)
- ninaE (neither inactivation nor afterpotential E)

Further genes annotated to more specific terms (3):
- boss (bride of sevenless)
- Sos (Son of sevenless)
- PIP5K59B (Phosphatidylinositol 4-phosphate 5-kinase 59B)

Identifier: GO:0033583
Parent terms: is a cell projection membrane; part of rhabdomere
Child terms with annotated genes: rhabdomere microvillus membrane (5)
